Organism: Homo sapiens
Source: Harmonizome dataset CTD Gene-Chemical Interactions
Set type: chemical
Association: gene-chemical associations by manual literature curation
Measurement: association by literature curation

Genes (9):
- IKBKB (inhibitor of nuclear factor kappa B kinase subunit beta)
- IL1B (interleukin 1 beta)
- MAPK1 (mitogen-activated protein kinase 1)
- MAPK3 (mitogen-activated protein kinase 3)
- NCF1 (neutrophil cytosolic factor 1)
- NFKBIA (NFKB inhibitor alpha)
- NOS2 (nitric oxide synthase 2)
- RELA (RELA proto-oncogene, NF-kB subunit)
- TNF (tumor necrosis factor)

Gene list: 7-(2-(cyclopropylmethoxy)-6-hydroxyphenyl)-5-(3-piperidinyl)-1,4-dihydro-2H-pyrido(2,3-d)(1,3)oxazin-2-one
Link: http://ctdbase.org/detail.go?type=chem&acc=C502972
